# decreased amino acid import during vegetative growth

Organism: Schizosaccharomyces pombe
Source: PomBase single-locus phenotype annotations

A cellular process phenotype in which the import of one or more amino acids into the cell occurs to a lower extent than normal in the vegetative growth phase of the life cycle.

Genes whose perturbation gives this phenotype (1):
- pma1 (P3-type proton ATPase Pma1): pma1- (unknown, Not assayed or wild type, Substance quantification) PMID:2878925

Further genes annotated to more specific terms (15):
any1, avt5, int6, isp7, npr2, pas1, pho1, rhb1, shr3, tor1, tor2, tra1, tsc1, tsc2, vba2

Identifier: FYPO:0001360
Synonyms: decreased amino acid import across plasma membrane during vegetative growth; decreased amino acid import into cell during vegetative growth; decreased amino acid uptake during vegetative growth; reduced amino acid import during vegetative growth
Parent terms: is a decreased amino acid import; is a abnormal amino acid import during vegetative growth
Child terms with annotated genes: decreased glutamate import during vegetative growth (3); decreased glutamine import (1); decreased glycine import (1); decreased threonine import (1); decreased tyrosine import (2); decreased leucine import (9); decreased lysine import during vegetative growth (3); decreased histidine import (3); decreased arginine import (8); decreased valine import (1); decreased asparagine import (1); decreased serine import (1); decreased proline import (3); decreased phenylalanine import during vegetative growth (1)
